# negative regulation of macrophage derived foam cell differentiation

Organism: Mus musculus
Source: Gene Ontology annotations
Aspect: biological process
Evidence codes: IC inferred by curator; IEA electronic annotation; IMP mutant phenotype; ISO sequence orthology; ISS sequence or structural similarity

Any process that decreases the rate, frequency or extent of macrophage derived foam cell differentiation. Macrophage derived foam cell differentiation is the process in which a macrophage acquires the specialized features of a foam cell. A foam cell is a type of cell containing lipids in small vacuoles and typically seen in atherosclerotic lesions, as well as other conditions.

Genes annotated directly (6):
- Abca5 (ATP-binding cassette, sub-family A member 5): involved in, IMP PMID:20382126
- Abcg1 (ATP binding cassette subfamily G member 1): involved in, IC PMID:16556852
- Adipoq (adiponectin, C1Q and collagen domain containing): involved in, ISS; IEA; ISO
- Hbp1 (high mobility group box transcription factor 1): involved in, IC PMID:24675724
- Itgav (integrin alpha V): involved in, ISS; IEA; ISO
- Pparg (peroxisome proliferator activated receptor gamma): involved in, ISO

Genes annotated directly: involved in, IEA; ISO (4):
- Crp (C-reactive protein, pentraxin-related)
- Nfkbia (nuclear factor of kappa light polypeptide gene enhancer in B cells inhibitor, alpha)
- Itgb3 (integrin beta 3)
- Ppara (peroxisome proliferator activated receptor alpha)

Identifier: GO:0010745
Parent terms: is a regulation of macrophage derived foam cell differentiation; is a negative regulation of cell differentiation
Regulates: negatively regulates macrophage derived foam cell differentiation
